Organism: Sus scrofa
Source: Gene Ontology annotations
Aspect: biological process
Evidence codes: IEA electronic annotation

Genes annotated directly (1):
- ALOX12 (arachidonate 12-lipoxygenase, 12S type): involved in, IEA

Further genes annotated to more specific terms (1):
- ALOX5 (arachidonate 5-lipoxygenase)

GO term: leukotriene A4 metabolic process
The chemical reactions and pathways involving leukotriene A4.
Identifier: GO:1901751
Synonyms: leukotriene A4 metabolism
Parent terms: is a long-chain fatty acid metabolic process; is a leukotriene metabolic process; is a epoxide metabolic process; is a fatty acid derivative metabolic process
Child terms with annotated genes: leukotriene A4 biosynthetic process (1)
